Organism: Homo sapiens
Source: GTRD 20.06 (part 1 of 2)
Method: at least one ChIP-seq meta-cluster of the factor in the promoter, -1000 to +100 bp from the transcription start site

Bound genes (4676):
A1BG, A1BG-AS1, AAAS, AAMP, AARSD1, AASDHPPT, AATBC, ABALON, ABCA10, ABCA15P, ABCA5, ABCB7, ABCB8, ABCC3, ABCE1, ABCF2, ABCG4, ABHD11, ABHD12, ABHD16A, ABHD17C, ABL1, ABL2, ABR, ABRACL,
ABT1, ABTB2, AC002310.2, AC002310.4, AC003102.1, AC003982.1, AC004706.1, AC004803.1, AC004839.2, AC004895.1, AC005224.1, AC005332.4, AC005614.1, AC005632.3, AC005785.1, AC006116.9, AC006238.1, AC006449.2, AC006581.2, AC007250.1, AC007563.2, AC008403.3, AC008608.2, AC008897.3, AC009097.4,
AC009126.1, AC009133.2, AC009812.1, AC009961.1, AC010198.1, AC010335.1, AC010654.1, AC011445.1, AC011495.3, AC011498.1, AC012065.1, AC012306.2, AC012321.1, AC012358.3, AC016405.2, AC016876.3, AC017083.1, AC019131.1, AC020765.2, AC021818.1, AC022007.1, AC022098.2, AC022364.1, AC022509.3, AC023137.1,
AC023509.3, AC024267.6, AC025287.2, AC025437.3, AC025754.1, AC027307.1, AC027449.1, AC027682.6, AC034102.3, AC044849.1, AC061961.1, AC067750.1, AC068205.2, AC068724.1, AC073314.1, AC073842.2, AC074212.1, AC078802.1, AC078850.2, AC078883.2, AC079305.1, AC079313.2, AC079385.2, AC079610.1, AC083880.1,
AC084018.2, AC087239.1, AC087289.2, AC090115.1, AC090527.3, AC090826.2, AC090844.2, AC091045.1, AC091062.1, AC091212.1, AC091965.1, AC092117.1, AC092675.2, AC092720.1, AC092944.1, AC096536.2, AC097532.2, AC098614.1, AC098850.2, AC099508.1, AC099811.5, AC100793.2, AC100835.1, AC103952.1, AC104564.4,
AC104695.4, AC104794.2, AC106028.4, AC106864.1, AC108002.1, AC108142.1, AC110769.2, AC113398.2, AC114271.1, AC114488.3, AC114956.3, AC116021.1, AC118755.1, AC120498.9, AC124067.1, AC124276.1, AC125807.2, AC126177.3, AC128687.2, AC130343.2, AC131235.3, AC135048.3, AC142472.1, AC147067.1, AC243547.2,
AC245014.1, AC245052.1, AC254633.1, ACACA, ACADL, ACAN, ACAP3, ACAT1, ACAT2, ACBD3, ACBD5, ACBD7, ACD, ACIN1, ACKR2, ACOT7, ACOT8, ACOX1, ACOX3, ACSL6, ACSS1, ACSS2, ACSS3, ACTL6A, ACTN1,
ACTN3, ACTN4, ACTR6, ACVR1B, ACVR2A, ACVR2B, ACYP2, ADA, ADAM10, ADAMTS17, ADAMTS3, ADAMTSL4, ADAMTSL5, ADARB1, ADAT2, ADCK1, ADCY3, ADCY5, ADCY9, ADCYAP1, ADD1, ADD3-AS1, ADGRA3, ADGRB3, ADGRE2,
ADGRE5, ADGRG1, ADGRG2, ADGRG5, ADGRV1, ADHFE1, ADK, ADNP, ADNP2, ADPGK, ADRA1A, ADRM1, AF129408.1, AFF1, AFF4, AFG1L, AFG2A, AFG3L1P, AFG3L2, AGAP3, AGBL4, AGO4, AGPAT1, AGPAT3, AGTPBP1,
AHDC1, AIG1, AIMP1, AIMP2, AIRIM, AK3, AK5, AK6, AK9, AKAP1, AKAP11, AKAP19, AKAP7, AKAP8, AKAP8L, AKIRIN2, AKR1D1, AKR7A2, AKT3, AKTIP, AL020996.1, AL022157.1, AL031665.2, AL034374.1, AL035425.2,
AL049780.2, AL050403.2, AL118558.3, AL133346.1, AL133551.1, AL136301.1, AL136309.4, AL138831.2, AL138966.2, AL157813.1, AL157888.1, AL158151.3, AL158211.3, AL161421.1, AL161668.1, AL161756.1, AL162231.2, AL162386.2, AL162412.1, AL353801.3, AL354892.1, AL355001.2, AL357033.1, AL358781.1, AL358790.1,
AL359091.4, AL359878.1, AL359915.1, AL360182.2, AL391069.3, AL392172.1, AL442128.2, AL445471.2, AL450344.3, AL451085.1, AL512604.3, AL512625.2, AL513320.1, AL591845.1, AL592146.1, AL592431.1, AL606491.1, AL645608.7, AL645939.4, AL662844.4, ALCAM, ALDH18A1, ALDH1B1, ALDH3A2, ALDH4A1,
ALDH7A1, ALDOA, ALG10B, ALG1L9P, ALG2, ALKBH3, ALKBH7, ALOX12B, ALOX15, AMBN, AMD1, AMDHD1, AMER1, AMIGO2, AMMECR1, AMMECR1L, AMPH, ANAPC10, ANGPTL1, ANK2, ANK3, ANKEF1, ANKHD1, ANKIB1, ANKLE2,
ANKRD10, ANKRD11, ANKRD12, ANKRD13A, ANKRD13B, ANKRD13D, ANKRD17, ANKRD17-DT, ANKRD19P, ANKRD20A8P, ANKRD27, ANKRD28, ANKRD36B, ANKRD36C, ANKRD40, ANKRD49, ANKRD52, ANKS1B, ANKS3, ANKS6, ANKZF1, ANO10, ANO6, ANP32B, ANTXR2,
ANXA11, ANXA4, ANXA6, AOPEP, AP000282.1, AP000757.2, AP000911.1, AP000936.1, AP001107.3, AP001107.5, AP001178.1, AP001619.1, AP002433.1, AP002770.1, AP003068.1, AP005131.2, AP005137.2, AP005264.1, AP006621.1, AP006623.1, AP1G2, AP1S2, AP2M1, AP2S1, AP3B2,
AP3D1, AP3M1, AP3S1, APBA2, APBB2, APBB3, APCDD1, APEH, APH1B, APLF, APMAP, APOBEC3C, APOBEC3D, APOC1, APOLD1, APOO, APP, APP-DT, APPBP2, AQP4, ARAP2, ARB2A, ARC, ARFGAP1, ARFGEF1,
ARFGEF1-DT, ARHGAP10, ARHGAP24, ARHGAP26, ARHGAP27, ARHGAP40, ARHGAP44, ARHGDIA, ARHGEF17-AS1, ARHGEF3, ARHGEF39, ARHGEF4, ARHGEF4-AS1, ARHGEF40, ARHGEF6, ARHGEF7, ARHGEF7-AS2, ARID1B, ARID2, ARID4A, ARID5A, ARID5B, ARL10, ARL13B, ARL2,
ARL2-SNX15, ARL8A, ARMC2, ARMC7, ARMH3, ARMH4, ARNT2, ARNT2-DT, ARPC1A, ARPP19, ARRB2, ARRDC2, ARRDC3, ARSG, ARV1, ARVCF, ASB13, ASH2L, ASIC1, ASNS, ASPSCR1, ASS1, ASTE1, ASTN1, ASTN2,
ASXL2, ASXL3, ATAD3B, ATF6-DT, ATF7IP2, ATG12, ATG16L2, ATG2B, ATG4B, ATG5, ATG9A, ATIC, ATL2, ATMIN, ATN1, ATP11A, ATP1A1, ATP1A3, ATP1B1, ATP23, ATP2A1-AS1, ATP2B1, ATP5F1A, ATP5MC1, ATP5MC2,
ATP5PO, ATP6AP2, ATP6V0A2, ATP6V0E1, ATP6V0E2-AS1, ATP6V1E2, ATP8B1, ATP8B2, ATP9B, ATR, ATRAID, ATXN7, ATXN7L2, AURKB, AUTS2, AXIN1, AXIN2, AZGP1, AZI2, B3GALNT1, B3GALNT2, B3GALT6, B3GALT9, B3GAT1, B3GNT8,
B4GALT1, B4GALT2, B4GALT4, B9D1, BABAM2, BACC1, BACE1, BAD, BAG3, BAG4, BAG5, BAHCC1, BAIAP2, BAIAP2-DT, BAIAP2L1, BANP, BARD1, BATF3, BAZ1A, BAZ1B, BBIP1, BBS2, BCAN-AS2, BCAP29, BCAR1,
BCAR3, BCAS3, BCDIN3D-AS1, BCKDK, BCL10, BCL2, BCL6, BCL7A, BCL7C, BCL9L, BCO1, BEGAIN, BEST4, BEX3, BFSP1, BHLHA15, BHLHE22-AS1, BHLHE40-AS1, BICD2, BIN1, BIRC2, BIRC3, BIVM, BKGD, BLK,
BLOC1S1, BLOC1S2, BLOC1S6, BLTP3A, BLTP3B, BLTP3B-DT, BMI1, BMP1, BMP2K, BMP4, BMP7, BMP8A, BMPER, BMPR1A, BMS1, BNC2, BNIP3L, BOC, BOLA1, BORCS7, BORCS8, BPGM, BPIFC, BRCA1, BRCC3,
BRD2, BRF1, BRINP2, BRMS1L, BSCL2, BSX, BTBD7, BTG1, BTN2A3P, BUD13, BUD13-DT, BX284668.6, BZW1, BZW1-AS1, C10orf143, C10orf67, C10orf95-AS1, C11orf52, C11orf91, C11orf96, C12orf75, C14orf93, C15orf61, C16orf46, C16orf86,
C16orf95, C16orf95-DT, C17orf58, C17orf75, C19orf38, C19orf81, C1GALT1C1, C1orf122, C1orf174, C1orf220, C1orf56, C1QL2, C1QL4, C22orf39, C22orf46P, C2CD4C, C2orf76, C3orf38, C4orf36, C5orf24, C5orf47, C6orf141, C6orf47, C7orf25, C8orf44,
C8orf58, C8orf76, C8orf88, CABIN1, CABLES1, CABP1, CACNA1G, CACNA2D1, CACNB4, CACNG6, CACTIN-AS1, CACUL1, CADM4, CAGE1, CALCOCO1, CALCOCO2, CALCRL, CALD1, CAMK2B, CAMK2D, CAMK2G, CAMKK1, CAMKK2, CAMTA1, CAND2,
CANX, CAP1, CAP2, CAPN14, CAPN15, CAPN2, CAPN7, CAPNS1, CAPRIN1, CAPRIN2, CAPS2, CAPZA1, CAPZB, CARD10, CARM1, CARMIL2, CARS2, CASC3, CASC9, CASP2, CASP3, CASP8AP2, CASP9, CAST, CASTOR1,
CASTOR3P, CAT, CBFB, CBR3-AS1, CBX4, CBX5, CC2D1B, CCDC107, CCDC112, CCDC117, CCDC12, CCDC121, CCDC125, CCDC126, CCDC134, CCDC137, CCDC150, CCDC18, CCDC24, CCDC25, CCDC28A, CCDC28A-AS1, CCDC38, CCDC74A, CCDC74B,
CCDC85A, CCDC85C, CCDC88C, CCDC88C-DT, CCDC9, CCDC91, CCDC97, CCHCR1, CCN1, CCND1, CCND2, CCNDBP1, CCNE1, CCNK, CCNQ, CCNY, CCP110, CCR10, CCT2, CCT6A, CD247, CD274, CD276, CD47, CD6,
CD63, CD82, CDC26, CDC37, CDC42, CDC42BPA, CDC42EP1, CDC42SE2, CDC73, CDCA5, CDCA7L, CDCA8, CDH15, CDH2, CDH23, CDH4, CDHR2, CDK11A, CDK12, CDK18, CDK2, CDK4, CDK5, CDK6, CDK8,
CDKL5, CDKN1A, CDKN1B, CDKN2C, CDO1, CDPF1, CDR2, CDV3, CDYL2, CEBPA-DT, CEBPG, CELF1, CELF2, CENPBD1P, CENPN, CENPP, CENPT, CEP112, CEP131, CEP135, CEP15, CEP170, CEP192, CEP41, CEP43,
CEP57, CEP89, CEP97, CEPT1, CEROX1, CERS2, CERT1, CETN3, CFAP184, CFAP206, CFAP263, CFAP36, CFAP418-AS1, CFAP52, CFAP73, CFAP97, CFAP99, CFDP1, CFL1, CGGBP1, CGNL1, CGRRF1, CHAC1, CHAF1B, CHCHD4,
CHCT1, CHD6, CHD7, CHD8, CHD9, CHEK2, CHFR, CHKB, CHKB-CPT1B, CHKB-DT, CHLSN, CHM, CHML, CHMP1B, CHMP2A, CHMP4A, CHMP4B, CHP1, CHRNB1, CHST10, CHST12, CHST13, CHST2, CHTF18, CIAO2A,
CIAO3, CIB2, CIB4, CIDEB, CILK1, CIMAP3, CIMIP4, CIRBP, CISD3, CISH, CIZ1, CKAP4, CKAP5, CKS1B, CLASP2, CLASRP, CLCC1, CLCN6, CLCN7, CLDN10-AS1, CLDND1, CLDND2, CLEC16A, CLGN, CLIC4,
CLIP1, CLK2, CLN3, CLN8, CLN8-AS1, CLNS1A, CLOCK, CLP1, CLPTM1L, CLPX, CLSTN1, CLTA, CLU, CMBL, CMC2, CMC4, CMPK2, CMTM3, CMTM4, CNKSR1, CNN2, CNN3, CNNM2, CNOT1, CNOT6,
CNOT6L, CNOT8, CNPPD1, CNPY2, CNPY4, CNRIP1, CNTNAP1, CNTNAP2, CNTNAP3, COA1, COA4, COA5, COA6, COA8, COBL, COG2, COG3, COL13A1, COL26A1, COL27A1, COL4A3, COL4A4, COL6A1, COL6A2, COL6A4P1,
COLGALT2, COMMD10, COMMD4, COP1, COPB2-DT, COPE, COPS5, COPS7B, COQ10A, COQ10B, COQ5, COQ7, COQ7-DT, COQ8B, CORO1A, CORO1C, CORO2B, COX10, COX10-DT, COX19, COX20, COX6A1, COX6B1, COX6CP7, COX7C,
CPAMD8, CPB2-AS1, CPE, CPEB3, CPEB4, CPSF1, CPT1A, CPT1C, CPT2, CPVL, CRACD, CRACDL, CRADD-AS1, CRAMP1, CRAT, CREB1, CRELD1, CRELD2, CRHR1, CRIP1, CRIP2, CRK, CRLS1, CROCCP3, CRTC3,
CRYAB, CRYBG2, CRYGN, CRYZL1, CSGALNACT2, CSGALNACT2-DT, CSK, CSKMT, CSNK1E, CSNK1G2, CSNK2B, CSPP1, CSRNP2, CSTPP1, CT62, CT75, CTBP2, CTIF, CTPS1, CTSA, CTSB, CTTNBP2, CTTNBP2NL, CUEDC2, CUL3,
CUL4A, CUL9, CUX1, CUX2, CWF19L1, CXCL6, CXXC5, CYB561A3, CYP2S1, CYP46A1, CYP4V2, CYP4X1, CYRIB, CYTH3, CZIB, CZIB-DT, DAAM1, DACT1, DAGLB, DANCR, DAO, DAP, DARS1-AS1, DAXX, DAZAP1,
DBI, DBIL5P, DBN1, DBNDD2, DBP, DCAF1, DCAF13, DCAF15, DCAF7, DCBLD1, DCBLD2, DCDC1, DCLK1, DCP1A, DCTN5, DCUN1D4, DDIAS, DDX11, DDX11-AS1, DDX3X, DDX41, DDX49, DDX50, DDX51, DDX54,
DDX55, DDX60, DDX60L, DEAF1, DECR2, DEDD2, DELE1, DENND11, DENND1B, DENND2A, DENND2C, DENND3-AS1, DENND4A, DENND4C, DENND5B-AS1, DENND6B, DESI2, DET1, DGAT2, DGCR8, DGKQ, DGLUCY, DGUOK-AS1, DHCR7, DHDDS,
DHODH, DHRS1, DHRS4L1, DHX32, DHX36, DIABLO, DIDO1, DIP2C, DIPK1A, DIPK2A, DIRAS2, DIS3, DISP2, DIXDC1, DKFZP434A062, DKK1, DLAT, DLD, DLG1, DLG1-AS1, DLGAP3, DLK2, DLST, DLX3, DLX6,
DMAC2, DMAC2L, DMC1, DNAAF8, DNAAF9, DNAH2, DNAH7, DNAI3, DNAI7, DNAJB1, DNAJB12, DNAJB5, DNAJB5-DT, DNAJC12, DNAJC19, DNAJC21, DNAJC24, DNAJC28, DNAJC4, DNAJC9, DNAJC9-AS1, DNM1, DNM2, DNMBP, DNMT3A,
DNMT3B, DOC2A, DOCK4, DOCK7, DOCK7-DT, DOK1, DOK4, DOK6, DOLK, DONSON, DOP1B, DPEP1, DPH5, DPH5-DT, DPH6-DT, DPM3, DPP8, DPY19L2P3, DPY19L4, DPYSL2, DPYSL5, DRAM2, DRC1, DRC7, DRG2,
DSC3, DSCAML1, DST, DTWD1, DTYMK, DUSP10, DUSP14, DUSP15, DUSP28, DUSP5, DUSP6, DUT, DUT-AS1, DVL2, DYM, DYNLT2, DYRK1A, DYRK4, E2F3, E2F7, EBAG9, EBF2, EBF3, EBF4, EBLN3P,
EBPL, ECH1, ECI2, ECI2-DT, ECPAS, EDC3, EDEM2, EDEM3, EDF1, EEF1A1, EEF1A2, EEF1AKMT3, EEF1D, EEF1E1, EEF1G, EEIG1, EEPD1, EFCAB11, EFCAB13, EFCAB7, EFEMP2, EFHD1, EFNA1, EFNB2, EGLN1,
EGLN2, EGLN3, EGR1, EHD1, EHD2, EHD3, EHMT1, EIF2AK3, EIF2AK3-DT, EIF2B1, EIF2B5, EIF2S2, EIF2S3, EIF3D, EIF3J, EIF3J-DT, EIF4A1, EIF4E2, EIF4E3, EIF4ENIF1, EIF5A, ELANE, ELAVL1, ELAVL2, ELF1,
ELF2, ELK1, ELK3, ELK4, ELMO2, ELMOD1, ELMOD2, ELOC, ELOVL5, ELOVL7, ELP2, ELP3, EMB, EMC10, EMC3, EMC6, EMC7, EMD, EMILIN2, EML6, EMP3, EMX1, EMX2, EMX2OS, ENAH,
ENC1, ENDOD1, ENDOV, ENKD1, ENO1, ENPP1, ENPP3, ENSA, ENSG00000004866, ENSG00000064489, ENSG00000100101, ENSG00000111780, ENSG00000111850, ENSG00000115239, ENSG00000124593, ENSG00000139323, ENSG00000144455, ENSG00000144785, ENSG00000145979, ENSG00000148362, ENSG00000158169, ENSG00000158747, ENSG00000159216, ENSG00000159712, ENSG00000166272,
ENSG00000166848, ENSG00000168852, ENSG00000169093, ENSG00000170089, ENSG00000172014, ENSG00000174403, ENSG00000177822, ENSG00000180071, ENSG00000180385, ENSG00000181222, ENSG00000184220, ENSG00000186184, ENSG00000187762, ENSG00000188002, ENSG00000196741, ENSG00000197536, ENSG00000197912, ENSG00000198948, ENSG00000203497, ENSG00000203761, ENSG00000204055, ENSG00000204709, ENSG00000204860, ENSG00000205534, ENSG00000206828,
ENSG00000214999, ENSG00000215154, ENSG00000215790, ENSG00000218586, ENSG00000219491, ENSG00000219993, ENSG00000223635, ENSG00000223653, ENSG00000223725, ENSG00000223734, ENSG00000223791, ENSG00000223799, ENSG00000224167, ENSG00000224311, ENSG00000224418, ENSG00000224441, ENSG00000224579, ENSG00000225398, ENSG00000225506, ENSG00000225511, ENSG00000225880, ENSG00000226191, ENSG00000226239, ENSG00000226314, ENSG00000226435,
ENSG00000226767, ENSG00000226803, ENSG00000226853, ENSG00000226912, ENSG00000227141, ENSG00000227540, ENSG00000227543, ENSG00000227775, ENSG00000227790, ENSG00000227959, ENSG00000228175, ENSG00000228265, ENSG00000228274, ENSG00000228293, ENSG00000228323, ENSG00000228624, ENSG00000228782, ENSG00000228791, ENSG00000228839, ENSG00000229582, ENSG00000229715, ENSG00000229782, ENSG00000229862, ENSG00000230091, ENSG00000230185,
ENSG00000230337, ENSG00000230641, ENSG00000230695, ENSG00000230910, ENSG00000230955, ENSG00000231154, ENSG00000231160, ENSG00000231711, ENSG00000231827, ENSG00000232022, ENSG00000232298, ENSG00000232874, ENSG00000232912, ENSG00000233008, ENSG00000233108, ENSG00000233203, ENSG00000233246, ENSG00000233483, ENSG00000233547, ENSG00000233825, ENSG00000233937, ENSG00000234336, ENSG00000234350, ENSG00000234494, ENSG00000234509,
ENSG00000234685, ENSG00000234690, ENSG00000234695, ENSG00000235042, ENSG00000235151, ENSG00000235189, ENSG00000235354, ENSG00000235494, ENSG00000235501, ENSG00000235586, ENSG00000235785, ENSG00000235790, ENSG00000236153, ENSG00000236200, ENSG00000236617, ENSG00000237126, ENSG00000237436, ENSG00000237945, ENSG00000237980, ENSG00000238123, ENSG00000239552, ENSG00000241990, ENSG00000242073, ENSG00000244036, ENSG00000245059,
ENSG00000245526, ENSG00000245904, ENSG00000246250, ENSG00000247735, ENSG00000248121, ENSG00000248161, ENSG00000248235, ENSG00000249112, ENSG00000249572, ENSG00000250222, ENSG00000250264, ENSG00000250349, ENSG00000250600, ENSG00000250622, ENSG00000250634, ENSG00000250654, ENSG00000250762, ENSG00000250938, ENSG00000251161, ENSG00000251604, ENSG00000252211, ENSG00000252850, ENSG00000253133, ENSG00000253390, ENSG00000253477,
ENSG00000253553, ENSG00000254363, ENSG00000254678, ENSG00000254692, ENSG00000254732, ENSG00000254929, ENSG00000255104, ENSG00000255254, ENSG00000255292, ENSG00000255439, ENSG00000255835, ENSG00000255872, ENSG00000255992, ENSG00000256030, ENSG00000256073, ENSG00000256742, ENSG00000256825, ENSG00000256861, ENSG00000256925, ENSG00000256950, ENSG00000257052, ENSG00000257129, ENSG00000257135, ENSG00000257155, ENSG00000257221,
ENSG00000257800, ENSG00000257921, ENSG00000258048, ENSG00000258256, ENSG00000258311, ENSG00000258325, ENSG00000258633, ENSG00000258674, ENSG00000258748, ENSG00000258777, ENSG00000258957, ENSG00000259053, ENSG00000259066, ENSG00000259347, ENSG00000259349, ENSG00000259404, ENSG00000259424, ENSG00000259827, ENSG00000259943, ENSG00000260000, ENSG00000260093, ENSG00000260170, ENSG00000260213, ENSG00000260282, ENSG00000260493,
ENSG00000260498, ENSG00000260641, ENSG00000260870, ENSG00000261002, ENSG00000261427, ENSG00000261575, ENSG00000261831, ENSG00000261832, ENSG00000262583, ENSG00000262587, ENSG00000262879, ENSG00000263020, ENSG00000263212, ENSG00000263293, ENSG00000263620, ENSG00000263627, ENSG00000263884, ENSG00000264148, ENSG00000264538, ENSG00000264668, ENSG00000264772, ENSG00000264920, ENSG00000265179, ENSG00000265257, ENSG00000265916,
ENSG00000266202, ENSG00000266969, ENSG00000267059, ENSG00000267278, ENSG00000267280, ENSG00000267314, ENSG00000267395, ENSG00000267475, ENSG00000267740, ENSG00000267778, ENSG00000267858, ENSG00000268061, ENSG00000268230, ENSG00000268643, ENSG00000269038, ENSG00000269054, ENSG00000269921, ENSG00000269961, ENSG00000270024, ENSG00000270090, ENSG00000270344, ENSG00000270532, ENSG00000270607, ENSG00000270775, ENSG00000270876,
ENSG00000271099, ENSG00000271119, ENSG00000271335, ENSG00000271474, ENSG00000271741, ENSG00000271784, ENSG00000271849, ENSG00000271888, ENSG00000271918, ENSG00000271938, ENSG00000271949, ENSG00000272139, ENSG00000272162, ENSG00000272205, ENSG00000272277, ENSG00000272384, ENSG00000272410, ENSG00000272524, ENSG00000272562, ENSG00000272752, ENSG00000272921, ENSG00000273015, ENSG00000273270, ENSG00000273297, ENSG00000274259,
ENSG00000274430, ENSG00000274874, ENSG00000275038, ENSG00000275198, ENSG00000275613, ENSG00000275784, ENSG00000276302, ENSG00000276386, ENSG00000276784, ENSG00000276991, ENSG00000277013, ENSG00000277072, ENSG00000277142, ENSG00000277511, ENSG00000277583, ENSG00000277830, ENSG00000278822, ENSG00000278922, ENSG00000278934, ENSG00000278991, ENSG00000279075, ENSG00000279093, ENSG00000279283, ENSG00000279430, ENSG00000279536,
ENSG00000279609, ENSG00000279692, ENSG00000280132, ENSG00000280161, ENSG00000280354, ENSG00000280426, ENSG00000280571, ENSG00000280607, ENSG00000280671, ENSG00000280717, ENSG00000280778, ENSG00000281641, ENSG00000282836, ENSG00000282897, ENSG00000283332, ENSG00000283430, ENSG00000283563, ENSG00000283635, ENTPD4, ENTPD6, ENTR1, ENTREP3, ENY2, EOLA1, EOLA1-DT,
EP300, EPB41, EPB41L1, EPB41L2, EPB41L3, EPB41L4B, EPC1-AS1, EPCAM, EPHA3, EPHB1, EPHB2, EPHB4, EPHB6, EPHX2, EPM2A, EPM2AIP1, EPN3, EPSTI1, ERBIN, ERC1, ERC2, ERCC5, ERF, ERG28, ERGIC3,
ERI1, ERI2, ERMARD, ERO1A, ERP44, ESAM-AS1, ESCO2, ESR2, ESRP2, ESRRA, ESRRB, ETFB, ETFBKMT, ETFRF1, ETNK1-DT, ETNK2, ETNPPL, ETS1, ETV1, ETV4, EXD1, EXD2, EXOC6, EXOSC3, EXOSC6,
EXTL2, EYA1, EZH2, FAAP20, FAAP24, FABP5P3, FAHD1, FAIM, FAIM2, FAM110A, FAM117B, FAM120B, FAM131B, FAM167A, FAM174A-DT, FAM174B, FAM174C, FAM177B, FAM184A, FAM193A, FAM199X, FAM204A, FAM20B, FAM20C, FAM21EP,
FAM221B, FAM222A, FAM222B, FAM227B, FAM47E, FAM53B, FAM76B, FAM86B1, FAM86C1P, FAM86C2P, FAM86FP, FAM86GP, FAM86JP, FAM86KP, FAN1, FANCE, FANCG, FANCL, FARP1, FARP2, FASTK, FASTKD3, FASTKD4, FAXC, FBLN7,
FBN2, FBN3, FBXL14, FBXL20, FBXO10, FBXO16, FBXO22, FBXO24, FBXO27, FBXO3, FBXO31, FBXO32, FBXO33, FBXO34, FBXO34-AS1, FBXO36, FBXO4, FBXO45, FBXO48, FBXO6, FBXW7, FBXW9, FCGRT, FCHSD1, FCHSD2,
FCSK, FDFT1, FDXR, FEM1B, FENDRR, FERMT1, FGD4, FGD5-AS1, FGF12, FGF13, FGF2, FGFR1, FGFR2, FGFRL1, FHIP2B, FHIT, FHOD1, FIGN, FIRRM, FKBP10, FKBP14, FKBP15, FKBP4, FKBP7, FLG-AS1,
FLNA, FLT3, FLVCR1, FLVCR1-DT, FLYWCH2, FMNL2, FMR1-AS1, FNBP4, FNDC3A, FNDC3B, FNDC5, FNIP2, FOSL2, FOXA1, FOXB1, FOXC1, FOXD3-AS1, FOXI3, FOXJ1, FOXL1, FOXM1, FOXO1, FOXP1, FOXP2, FOXRED1,
FPGS, FRMD5, FRS3, FRZB, FSAF1, FST, FSTL4, FTO, FUBP3, FURIN, FUS, FUT8, FUZ, FYN, FZD6, FZD8, G2E3, G6PC3, G6PD, GABARAP, GAD2, GADD45A, GALNT1, GALNT10, GALNT11,
GALNT12, GALNT13, GALNT14, GALNT4, GALNT6, GALNT7, GALT, GAREM1, GARIN5A, GART, GAS2L1, GAS2L3, GAS7, GASK1A, GATA4, GATM, GBGT1, GBX1, GCA, GCC1, GCC2, GCFC2, GCHFR, GCLC, GDAP1,
GEMIN4, GET4, GFER, GFI1, GFI1B, GFOD1, GFOD2, GFPT1, GFPT2, GFRA1, GFRA2, GGCTP1, GGH, GGTA1, GHR, GHRHR, GID8, GIHCG, GINS1, GINS2, GINS3, GIPC1, GJC1, GK5, GLCCI1,
GLI1, GLI3, GLI4, GLOD4, GLRX2, GLS, GLT8D1, GLT8D2, GLUD1P2, GLYR1, GM2A, GMEB2, GMPPB, GNAI2, GNAS, GNAZ, GNG10, GNG13, GNG7, GNG8, GNL1, GNPAT, GNPDA1, GNRHR2, GOLGA3,
GON4L, GOPC, GPA33, GPAM, GPANK1, GPAT4, GPATCH11, GPBP1L1, GPC4, GPC6, GPD2, GPHRB, GPN1, GPN3, GPR137, GPR146, GPR153, GPR158, GPR161, GPR173, GPR179, GPR37, GPR85, GPRASP3, GPRC5A,
GPRC5C, GPRIN1, GRAMD2B, GRB14, GRB2, GREB1L, GREB1L-DT, GRHL3, GRHPR, GRK6, GRM8, GRPEL2, GRSF1, GS1-24F4.2, GSE1, GSK3B, GSK3B-DT, GSR, GSS, GSTCD, GSTK1, GSTZ1, GTF2A1, GTF2A1-AS1, GTF2B,
GTF2F2, GTF2H3, GTF2IP4, GTF2IRD1, GTF3C1, GTF3C2, GTF3C2-AS2, GTF3C6, GTPBP4, GTPBP6, GTSE1, GTSE1-DT, GUCY1B1, GUK1, GUSB, H1-10, H2AC11, H2AC13, H2AZ1, H2BC11, H2BC18, H2BC6, H3-3A, HABP4, HACE1,
HAND2, HAND2-AS1, HAR1B, HAS3, HAUS2, HAUS8, HAVCR2, HAX1, HBP1, HCFC1, HCFC2, HCG27, HCG9, HCN4, HCP5, HDAC10, HDAC2, HDAC3, HDAC5, HDAC6, HDAC7, HDGF, HDGFL2, HDGFL3, HDHD3,
HDIP1, HDLBP, HEBP1, HECA, HECTD1, HECTD4, HECW2, HELLS, HELQ, HELZ, HEMK2, HERC3, HERPUD1, HES6, HES7, HEXB, HEXIM1, HEY2, HEYL, HHEX, HIF1A, HIF1A-AS3, HIGD1A, HINT1, HINT2,
HIP1R, HIPK1, HIRA, HIRIP3, HIVEP3, HLA-C, HLA-DOA, HLA-DPA1, HLA-DPB1, HLA-DQA1, HLA-F, HLA-L, HLCS, HLCS-AS1, HM13, HMCES, HMGB1, HMGB3P22, HMGCS1, HMGN1, HMGN4, HMGXB3, HNF4G, HNRNPAB, HNRNPF,
HNRNPLL, HOMER2, HOMEZ, HOOK2, HOOK3, HOXA-AS3, HOXA1, HOXA10, HOXA4, HOXA7, HOXB13, HOXB3, HP1BP3, HPS4, HPS6, HPSE, HRAS, HRH1, HRK, HS3ST3A1, HS6ST1, HS6ST3, HSCB, HSD11B1L, HSD11B2,
HSD17B4, HSF2, HSPA5-DT, HSPA8, HSPB6, HSPBP1, HSPD1, HSPE1, HSPE1-MOB4, HSPG2, HTR7, HTR7P1, HTT-AS, HVCN1, HYAL2, HYI, HYI-AS1, HYOU1, IBTK, ICA1L, ICAM4, ID3, ID4, IDH1, IDH1-AS1,
IDH3B, IDS, IDUA, IER2, IER5, IFFO2, IFNAR2, IFT25, IFT27, IFT56, IFT74, IGDCC4, IGF2, IGF2-AS, IGF2BP2, IGF2BP3, IGFBP2, IK, IKBKG, IKZF2, IL10RB, IL11, IL12B, IL17D, IL17RA,
IL18R1, IL20RA, IL34, IL6, IL6R-AS1, ILDR2, ILK, ILRUN, ILRUN-AS1, IMP3, IMP4, IMPDH1, ING1, ING5, INHA, INKA2, INKA2-AS1, INPP5A, INPP5B, INPP5K, INSIG2, INSM1, INSM2, INSYN1, INTS10,
INTS12, INTS14, INTS6, INTS6-AS1, INVS, IPO5, IQANK1, IQCH-AS1, IQSEC1, IRF4, IRGQ, IRS4, IRX3, ISCA1, ISG20, ISLR2, ISM1, ISOC1, IST1, ISYNA1, ITFG2, ITFG2-AS1, ITGA1, ITGA2, ITGA5

Factor: ZBTB20 (zinc finger and BTB domain containing 20)
